Organism: Homo sapiens
Source: MSigDB 2026.2.Hs, GO biological process

Members (9):
- CA1 (carbonic anhydrase 1)
- GCKR (glucokinase regulator)
- LCN2 (lipocalin 2)
- PPARA (peroxisome proliferator activated receptor alpha)
- SLC26A6 (solute carrier family 26 member 6)
- SLC2A5 (solute carrier family 2 member 5)
- SREBF1 (sterol regulatory element binding transcription factor 1)
- TNF (tumor necrosis factor)
- XBP1 (X-box binding protein 1)

Gene list: GOBP_RESPONSE_TO_FRUCTOSE
response to fructose
Exact source: GO:0009750
